Organism: Homo sapiens
Source: Gene Ontology annotations
Aspect: biological process
Evidence codes: IEA electronic annotation; ISS sequence or structural similarity

Genes annotated directly (3):
- DCAF13 (DDB1 and CUL4 associated factor 13): involved in, ISS; IEA
- FOXL2 (forkhead box L2): involved in, IEA
- KMT2D (lysine methyltransferase 2D): involved in, ISS; IEA

GO term: oocyte growth
The developmental growth process in which an oocyte irreversibly increases in size over time by accretion and biosynthetic production of matter similar to that already present.
Identifier: GO:0001555
Parent terms: is a developmental process involved in reproduction; is a developmental cell growth; part of oocyte development
